Organism: Homo sapiens
Source: Orphanet rare diseases and associated genes

Associated genes (7):
- FGFR1 (fibroblast growth factor receptor 1): disease-causing germline mutation(s), PMID:22319038
- SOX3 (SRY-box transcription factor 3): disease-causing germline mutation(s), PMID:17587179 PMID:21396578 PMID:24802313
- OTX2 (orthodenticle homeobox 2): disease-causing germline mutation(s), PMID:21396578 PMID:24802313
- HESX1 (HESX homeobox 1): disease-causing germline mutation(s), PMID:17587179 PMID:19623216 PMID:21396578
- ARNT2 (aryl hydrocarbon receptor nuclear translocator 2): disease-causing germline mutation(s) (loss of function), PMID:24022475
- PROKR2 (prokineticin receptor 2): disease-causing germline mutation(s), PMID:22319038
- SOX2 (SRY-box transcription factor 2): disease-causing germline mutation(s), PMID:17587179 PMID:19623216 PMID:21396578

Disease: Septo-optic dysplasia spectrum
A rare clinically heterogeneous disorder characterized by the classical triad of optic nerve hypoplasia, pituitary hormone abnormalities and midline brain defects.
Identifier: ORPHA:3157
Parent terms: is a Other syndrome with a central nervous system malformation as a major feature; is a Syndromic optic nerve hypoplasia; is a Genetic syndrome with a central nervous system malformation as a major feature; is a Rare syndromic intellectual disability without multiple congenital anomalies/dysmorphic syndrome; is a Syndromic hereditary optic neuropathy; is a Disease associated with non-acquired combined pituitary hormone deficiency
